microRNA set: Intermediate coronary syndrome
Species: Homo sapiens
Database: miEAA, MNDR precursor

microRNAs (132):
hsa-let-7a-1, hsa-let-7a-2, hsa-let-7a-3, hsa-let-7b, hsa-let-7f-1, hsa-let-7f-2, hsa-mir-1-2, hsa-mir-101-1, hsa-mir-101-2, hsa-mir-103a-1, hsa-mir-103a-2, hsa-mir-103b-1, hsa-mir-103b-2, hsa-mir-105-1, hsa-mir-105-2, hsa-mir-1233-1, hsa-mir-1233-2, hsa-mir-124-1, hsa-mir-124-2, hsa-mir-124-3, hsa-mir-125b-1, hsa-mir-125b-2, hsa-mir-128-1, hsa-mir-128-2, hsa-mir-1285-1,
hsa-mir-1285-2, hsa-mir-129-1, hsa-mir-129-2, hsa-mir-1302-1, hsa-mir-1302-2, hsa-mir-1302-3, hsa-mir-1302-4, hsa-mir-1302-5, hsa-mir-1302-6, hsa-mir-1302-7, hsa-mir-1302-8, hsa-mir-133a-2, hsa-mir-135a-1, hsa-mir-135a-2, hsa-mir-138-1, hsa-mir-138-2, hsa-mir-153-1, hsa-mir-153-2, hsa-mir-16-1, hsa-mir-16-2, hsa-mir-181a-1, hsa-mir-181a-2, hsa-mir-181b-1, hsa-mir-181b-2, hsa-mir-194-1,
hsa-mir-194-2, hsa-mir-196a-1, hsa-mir-196a-2, hsa-mir-199a-1, hsa-mir-199a-2, hsa-mir-19b-1, hsa-mir-19b-2, hsa-mir-20a, hsa-mir-218-1, hsa-mir-218-2, hsa-mir-24-1, hsa-mir-24-2, hsa-mir-26a-1, hsa-mir-26a-2, hsa-mir-29b-1, hsa-mir-29b-2, hsa-mir-30c-1, hsa-mir-30c-2, hsa-mir-3130-1, hsa-mir-3130-2, hsa-mir-3179-1, hsa-mir-3179-2, hsa-mir-3179-3, hsa-mir-320b-1, hsa-mir-320b-2,
hsa-mir-320c-1, hsa-mir-320c-2, hsa-mir-320d-1, hsa-mir-320d-2, hsa-mir-329-1, hsa-mir-329-2, hsa-mir-376a-1, hsa-mir-376a-2, hsa-mir-378d-1, hsa-mir-378d-2, hsa-mir-450a-1, hsa-mir-450a-2, hsa-mir-509-1, hsa-mir-509-2, hsa-mir-509-3, hsa-mir-512-1, hsa-mir-512-2, hsa-mir-513a-1, hsa-mir-513a-2, hsa-mir-514a-1, hsa-mir-514a-2, hsa-mir-514a-3, hsa-mir-515-1, hsa-mir-515-2, hsa-mir-516a-1,
hsa-mir-516a-2, hsa-mir-516b-1, hsa-mir-516b-2, hsa-mir-518a-1, hsa-mir-518a-2, hsa-mir-519a-1, hsa-mir-519a-2, hsa-mir-521-1, hsa-mir-521-2, hsa-mir-526a-1, hsa-mir-526a-2, hsa-mir-548a-1, hsa-mir-548a-2, hsa-mir-548a-3, hsa-mir-548d-1, hsa-mir-548d-2, hsa-mir-550a-1, hsa-mir-550a-2, hsa-mir-550a-3, hsa-mir-550b-1, hsa-mir-550b-2, hsa-mir-7-1, hsa-mir-7-2, hsa-mir-7-3, hsa-mir-9-1,
hsa-mir-9-2, hsa-mir-9-3, hsa-mir-92a-1, hsa-mir-92a-2, hsa-mir-941-1, hsa-mir-941-3, hsa-mir-941-4
